Organism: Saccharomyces cerevisiae S288C
Source: Saccharomyces Genome Database phenotype annotations

Genes whose perturbation gives this phenotype (1):
- PKC1 (protein kinase C): null, classical genetics, total glucan content reduced by ~30% relative to wild-type PMID:8152414

Phenotype: chemical compound accumulation: decreased (glucan)
Parent terms: is a chemical compound accumulation: decreased
